# TMEM267

Organism: Homo sapiens
Source: miEAA, miRTarBase mature

microRNAs (7):
- hsa-miR-106b-5p
- hsa-miR-17-5p
- hsa-miR-20a-5p
- hsa-miR-20b-5p
- hsa-miR-519d-3p
- hsa-miR-645
- hsa-miR-93-5p
